Organism: Arabidopsis thaliana
Source: Gene Ontology annotations
Aspect: biological process
Evidence codes: IBA biological aspect of ancestor; IEA electronic annotation

Genes annotated directly (1):
- DUT1 (DUTP-PYROPHOSPHATASE-LIKE 1): involved in, IEA; IBA

GO term: dUMP biosynthetic process
The chemical reactions and pathways resulting in the formation of dUMP, deoxyuridine monophosphate (2'-deoxyuridine 5'-phosphate).
Identifier: GO:0006226
Synonyms: dUMP anabolism; dUMP biosynthesis; dUMP formation; dUMP synthesis
Parent terms: is a pyrimidine deoxyribonucleoside monophosphate biosynthetic process; is a pyrimidine deoxyribonucleotide biosynthetic process; is a dUMP metabolic process
